Organism: Homo sapiens
Source: Enrichr library DepMap WG CRISPR Screens Sanger CellLines 2019
Set type: genes whose CRISPR knockout reduces the fitness of a cancer cell line
Resource: https://depmap.org/

Genes (766):
AARS2, AASDHPPT, ACACA, ACAD8, ACIN1, ACLY, ACOT2, ACSL3, ACSL4, ACTB, ACTR1A, ACTR3, ACVR2A, ADAR, ADAT2, ADAT3, ADCY8, ADH5, AGR3, AHCY, AIFM1, AIRIM, AK2, ALG13, AMPD1,
ANAPC15, ANGPTL5, ANKRD65, ANLN, ANTKMT, ANXA2, ARFIP1, ARFRP1, ARHGAP29, ARHGEF35, ARID2, ARID4B, ARL4A, ARRB1, ASCC3, ASH2L, ASPM, ATAD5, ATF7IP, ATL2, ATL3, ATP5F1B, ATP5MF, ATP5PO, AVPR1A,
BAMBI, BCAP31, BCS1L, BDP1, BOLA3, BORA, BPTF, BRAF, BRAT1, BRD2, BRD7, BRD8, BRI3, BRI3BP, BTC, BTF3, BUD13, C12orf75, C19orf25, C19orf53, C1D, C2orf76, CAB39, CAD, CALM2,
CAMSAP2, CARM1, CASTOR3P, CCAR1, CCDC107, CCDC12, CCDC144A, CCDC179, CCDC74B, CCDC86, CCNB1, CCNL1, CCP110, CD8B, CDAN1, CDCA3, CDIPT, CDK2, CDK4, CDS2, CEACAM6, CELSR2, CENATAC, CEP170B, CEP192,
CEP290, CEP97, CFAP20, CFAP300, CFAP410, CFAP97, CHD1, CHD4, CHD8, CHKA, CILP, CIT, CLASRP, CLMP, CLTRN, CMC1, CMC2, CMTR1, CMTR2, CNOT2, COA3, COG1, COG3, COG4, COG7,
COIL, COQ2, COQ4, COX15, COX4I1, COX5B, COX6A1, COX6B1, COX8A, COXFA4, CPSF4, CRIPTO, CSTF1, CTAG1B, CTDNEP1, CTPS1, CTU1, CWC25, CXXC1, CYB5B, CYCS, DCP2, DCTN1, DCTN4, DCUN1D5,
DDA1, DDX1, DDX11, DDX3X, DDX51, DDX55, DEFB107B, DEFB129, DHCR7, DHPS, DHX30, DHX33, DHX35, DIAPH3, DICER1, DIS3, DMRTC1, DNAAF10, DNAJC11, DNLZ, DNM1L, DNMT1, DOHH, DPAGT1, DPY30,
DRD5, DROSHA, DUSP12, DYNC2LI1, DYNLL1, E2F3, E4F1, EAPP, EDC4, EEF1AKMT2, EEF1G, EEF2KMT, EFHD2, EFR3A, EGLN1, EIF1AY, EIF3H, EIF4G1, EIF4H, ELK1, ELP2, ELP5, ELP6, EMC1, EMC3,
EMC4, EMC7, ENO1, ERCC6L, ETFRF1, EXOC1, EXOSC10, F8A3, FAAP24, FAM133B, FAM168A, FAM216A, FANCL, FARS2, FCGBP, FDXR, FEN1, FICD, FLII, FLNC, FNBP4, FNTB, FOSL1, FOXM1, FRG2C,
FUNDC2, FXN, FZR1, GABPB1, GAPDH, GAR1, GARIN1A, GEMIN2, GFER, GFM1, GJC1, GLIPR1L2, GLMN, GLRX5, GLT8D1, GNB1L, GNGT1, GOLGA8M, GOLT1B, GOT2, GPATCH1, GPHRA, GPI, GPR171, GPR61,
GRSF1, GTF2H2, GTF2H3, GTF2IRD2B, GTF3C3, GTF3C4, GTF3C5, H2AC12, H3-3B, HCCS, HEATR3, HIKESHI, HLA-B, HNRNPD, HNRNPM, HOXA6, HOXD11, HPCAL1, HSCB, HSPD1, HUS1, HYOU1, IDI1, IGFL3, IGLON5,
IMMT, ING3, INTS10, INTS13, INTS14, IPO7, IPO9, ISCA1, ISCA2, ISY1-RAB43, JUN, KANSL1, KAT5, KATNB1, KCNH5, KCTD6, KCTD9, KDM8, KDSR, KIAA0825, KIF14, KIF20A, KIF21A, KIFC1, KLC2,
KLF12, KMT2D, KRT4, KRT81, KRT86, KRTAP19-6, KRTAP25-1, KRTAP4-7, KRTAP4-8, KRTAP5-3, KRTAP5-8, LAGE3, LAMTOR1, LAMTOR2, LAMTOR4, LARP1, LCE2B, LCMT1, LEMD2, LENG8, LEO1, LIG1, LIMS1, LIPT1, LLPH,
LMO7DN, LOC101059918, LRRC37A3, LRRC39, LSM10, MAGEA2, MAGEA2B, MAGEB5, MAGEB6, MALL, MAML2, MAP1LC3B, MAP2K1, MAP3K7, MAPK1, MAPK6, MARS2, MAT1A, MAU2, MBTD1, MBTPS1, MBTPS2, MCMBP, MCPH1, MCTS1,
MED1, MED12, MED19, MED23, MED26, MED29, MED8, METAP1, METAP2, METTL17, MICOS10, MITD1, MLLT3, MLX, MMGT1, MMS19, MOCS3, MORF4L1, MPHOSPH6, MREG, MRPL10, MRPL11, MRPL16, MRPL18, MRPL19,
MRPL27, MRPL28, MRPL35, MRPL37, MRPL38, MRPL39, MRPL40, MRPL41, MRPL43, MRPL44, MRPL45, MRPL46, MRPL51, MRPL57, MRPS12, MRPS17, MRPS18A, MRPS22, MRPS23, MRPS24, MRPS25, MRPS26, MRPS27, MRPS28, MRPS31,
MRPS34, MRPS35, MRPS5, MRPS6, MRPS9, MSTO1, MT1B, MT1F, MTAP, MTERF3, MTERF4, MTG2, MTHFD1, MTPAP, MVD, MYH9, MYL12A, NAA25, NAA30, NAA35, NAALAD2, NACA, NAE1, NAF1, NAP1L1,
NARS2, NASP, NBAS, NCK1, NDC1, NDOR1, NDUFA1, NDUFA10, NDUFA11, NDUFA13, NDUFA3, NDUFA6, NDUFA8, NDUFA9, NDUFAB1, NDUFAF3, NDUFAF4, NDUFB4, NDUFB7, NDUFB8, NDUFC1, NDUFS1, NDUFS2, NDUFS5, NDUFS7,
NDUFV1, NEK1, NEK2, NELFA, NELFE, NF1, NHLRC2, NIPBL, NIT2, NKAPD1, NME2, NMU, NOC3L, NOC4L, NOL11, NOLC1, NOP2, NOP9, NOTCH2NLA, NPEPPS, NPL, NR2C2AP, NRDC, NSMCE2, NSMCE4A,
NUDCD3, NXF2, NXT1, ODR4, OGDH, OIP5, OLA1, ORC3, ORC5, ORM1, OSBP, OTUD5, OXA1L, PA2G4, PABIR1, PAG1, PAICS, PAPOLA, PAQR3, PARL, PARS2, PAXBP1, PC, PCDHGA6, PCM1,
PCYOX1L, PDE12, PDSS1, PEA15, PELO, PFDN1, PFDN4, PFDN5, PFN1, PGAM1, PGK1, PHC1, PHF12, PHIP, PIK3CB, PINX1, PLA2G4B, PLEKHA8, PLEKHF2, PML, PNISR, PNKP, PNMA6A, POC5, POLR1D,
POLR1E, POLR1G, POLR2M, POLR3D, POMZP3, POT1, POTEG, PPAN-P2RY11, PPAT, PPCS, PPIE, PPP1CC, PPP1R14B, PPP1R15B, PPP2CA, PPP2R2A, PPP6C, PPP6R3, PPRC1, PPT2, PRAC1, PRAMEF1, PRAMEF11, PRB1, PRCC,
PRDM10, PRKAR1A, PRKRA, PSG5, PSMD8, PSMF1, PSMG1, PSMG2, PTMS, PTPA, PTPMT1, PUM3, PYURF, QKI, QRSL1, RAB18, RAB40A, RAD50, RAD9A, RANBP1, RANBP2, RAP1B, RBM48, RBMS2, RCOR1,
RFPL2, RGPD1, RHOF, RIC1, RLIM, RMI1, RMND1, RNF103-CHMP3, RNF168, RNF4, RNF40, RPL10, RPL36AL, RPL39L, RPN2, RPP25L, RPS19BP1, RPUSD4, RRAGA, RRAGC, RRP36, RSPH9, RTCB, RTEL1, RTN4IP1,
RTRAF, RWDD4, SARS2, SCAP, SCG5, SCGB1C1, SCO2, SCYL1, SDHD, SHQ1, SIGLEC11, SKA3, SLC16A1, SLC29A2, SLC30A9, SLC31A1, SLC38A2, SLC39A10, SLC4A7, SLC7A1, SLX4, SMARCD1, SMIM17, SMIM3, SMURF2,
SNAPIN, SNRPC, SNX13, SOD2, SPCS1, SREBF1, SRF, SRP14, SRP72, SRPRB, SRSF6, SSBP1, SSX5, STIL, STN1, SUCLA2, SUGT1, SUMO2, SURF6, SYNCRIP, TAF13, TAF1D, TAF2, TAF5, TAF8,
TARS2, TAS2R46, TAX1BP3, TBC1D20, TBCC, TBCE, TEAD1, TELO2, TEX46, TFAM, TFB2M, TFDP1, THG1L, TIMCC, TIMM22, TIMM29, TMEM11, TMEM129, TMEM230, TMEM242, TMEM258, TMEM41A, TMEM41B, TMX2, TOMM20,
TPI1, TPRKB, TRA2B, TRAPPC13, TRIM37, TRIM61, TRMT10C, TRPM7, TSC22D2, TSEN15, TSEN2, TSEN34, TSEN54, TSLIG3B, TTC4, TTF2, TUBB2B, TUBB4B, TUBG2, TUFM, TYMS, UBA3, UBA5, UBA6, UBE2N,
UBE2S, UBR5, UFC1, UFM1, UQCR10, UQCRC1, UQCRC2, UQCRQ, URM1, USP1, USP14, USP7, USP8, USP9X, UTP23, UTP3, UVRAG, VBP1, VEZT, VHL, VPS13D, VPS16, VPS26A, VPS37A, VPS52,
VPS53, VPS72, VRK1, WAPL, WDR24, WDR46, WDR48, WDR55, WDR7, WDR73, WDR74, WDTC1, WNK1, WNT1, XAGE3, XRCC2, XRCC3, XRN1, YAP1, YARS2, YEATS2, YIPF3, YWHAE, YY1, ZC3H13,
ZC3H4, ZCRB1, ZMYND8, ZNF143, ZNF148, ZNF236, ZNF320, ZNF382, ZNF486, ZNF574, ZNF577, ZNF593, ZNF622, ZNHIT3, ZRANB2, ZRSR2

Gene set: ES2
